# Prostate_Hendriksen06_163genes

Organism: Homo sapiens
Source: GeneSigDB
Tissue: Prostate
Study organism: Human
Platform: Custom cDNA Array
Source paper: PMID 16707422, tableS1a1

Suppl Table S1a R1881 up-regulated spots in LNCaP

Genes (116):
TBC1D4, ZC3H7B, HS3ST1, DNM1L, SPHAR, NFKBIA, HELZ, KCTD3, CYP2U1, TMPRSS2, NAT1, LEF1, NSMAF, CALM3, ABI2, LRRFIP2, SEMA7A, C1orf116, PAK1IP1, CDC42EP3, PIK3CB, CREB3L2, SOCS2, FKBP5, OTULINL,
GNB4, PER1, FNBP1L, HMGCR, PTPRM, ZNF462, ANKH, UHRF2, ARHGAP26, TIPARP, PIK3AP1, PMEPA1, ATAD2, USP47, LRCH1, ELL2, ABCC4, RCBTB1, FZD1, KRT8, ODC1, ACSL3, RAB27A, JAG1, PBX1,
DNAJB9, MBL2, KCNN2, PMAIP1, RYBP, C19orf48P, ORM1, ENDOD1, ZBTB16, CAMKK2, CAMSAP2, MAF, NLGN4X, PPFIBP2, ADPRM, SASH1, LYZL6, AC015971.2, C1orf21, RP11-25I15.3, TBC1D1, TNFAIP3, SWT1, NCAPD3, KIF22,
ACAD8, ABCC1, LIFR, ADGRF5, HERPUD1, UAP1, AGPAT5, NR5A2, ALDH1A3, CXCR4, KNSTRN, MPZL1, SLC39A10, ENAH, ZNF652, MLPH, DHCR24, MBOAT2, THRAP3, SIM2, CTNNA2, MAFIP, STRN3, SEC24B, CDK5RAP1,
PRKCA, TNFAIP8, NDFIP2, ELOVL7, CHKA, PDIA5, LAMC1, ZNF589, MRPS28, TPRKB, CRYM, STK39, OTULIN, TCAF1, RP11-767I20.1, SPATA13
